GO term: protein deubiquitination involved in ubiquitin-dependent protein catabolic process
Species: Danio rerio
Database: Gene Ontology annotations
Description: The removal of one or more ubiquitin groups from a protein as part of a process of ubiquitin-dependent protein catabolism.
Identifier: GO:0071947
Parent terms: is a protein deubiquitination; part of ubiquitin-dependent protein catabolic process
Aspect: biological process
Evidence codes: IBA biological aspect of ancestor

Genes annotated directly: involved in, IBA (4):
- tnfaip3 (tumor necrosis factor, alpha-induced protein 3)
- otud7a (OTU deubiquitinase 7A)
- zranb1b (zinc finger, RAN-binding domain containing 1b)
- otud7b (OTU deubiquitinase 7B)
